# Diamond-Blackfan anemia 6

Organism: Saccharomyces cerevisiae S288C
Source: Alliance of Genome Resources disease annotations
Evidence codes: IEA electronic annotation

A Diamond-Blackfan anemia that has material basis in heterozygous mutation in the RPL5 gene on chromosome 1p22.1.

Associated genes (1):
- RPL5 (60S ribosomal protein uL18 RPL5): implicated via orthology, IEA based on RPL5 (Hsa), Rpl5 (Mmu)

Identifier: DOID:0111879
Synonyms: Aase Smith Syndrome 2; Aase-Smith syndrome II; anemia and triphalangeal thumbs; congenital anemia and triphalangeal thumbs; DBA6; hypoplastic anemia-triphalangeal thumbs, Aase-Smith type
Parent terms: is a autosomal dominant disease; is a Diamond-Blackfan anemia
